# respiratory electron transport chain (GO:0022904)

Organism: Saccharomyces cerevisiae
Source: YeastEnrichr library GO Biological Process 2018
Set type: genes annotated to a Gene Ontology biological process

Genes (44):
AGC1, AI3, AI4, AI5_ALPHA, CIR2, COB, COR1, COX1, COX13, COX2, COX3, COX4, COX5A, COX5B, COX6, COX7, COX8, COX9, CYC1, CYC7, CYT1, DLD2, DLD3, MAS1, MTC3,
NDI1, ODC1, ODC2, QCR10, QCR2, QCR6, QCR7, QCR8, QCR9, RIP1, SDH1, SDH2, SDH3, SDH4, SDH5, SDH9, SHH3, SHH4, TIM18
